Organism: Homo sapiens
Source: Enrichr library Rare Diseases GeneRIF ARCHS4 Predictions
Set type: genes associated with a disease
Resource: https://www.ncbi.nlm.nih.gov/gene/about-generif

Genes (200):
ACTN4, MYOF, ANGPTL2, GPC1, COL4A2, CYBRD1, H6PD, DAB2, FKBP9, EFEMP2, EMILIN1, CALD1, PDLIM7, ADAMTS2, PIP5K1C, CRIM1, TNS3, SDF4, FBN1, COL6A1, BOK, ZC3H7B, CD151, LRP10, BCAR1,
PRKACA, ACTN1, ARHGEF17, MARVELD1, COL6A3, PXDC1, MYL9, KIF1C, DAPK3, CCDC80, SSC5D, THBS1, TMEM184B, GRINA, IGFBP4, COL5A2, ADAM33, LGALS1, HEG1, NID2, PARVA, GNG12, PLXNB2, LMNA, RPS6KA2,
LAMC1, CKAP4, ANXA6, SYDE1, ADGRA2, SCARF2, ABL1, NEK7, GAS6, EXT1, CAPNS1, PCOLCE, COL6A2, CDH11, CREB3L1, ITGB5, EHD2, RRAS, KIF13A, ITGA11, RAB11FIP5, PDGFRB, CNOT12, CLMP, KANK2,
MRC2, SPARC, TSPAN4, TRAM2, FBLN2, FKBP10, COL12A1, CHPF2, SNX33, PLEKHM2, FBLN5, COL1A1, WDR1, SLC12A4, BCL9L, RECK, SLC39A7, LTBP1, MAP4, DKK3, ZNF469, SLC39A13, LASP1, ATP2B4, CLIC4,
NDST1, INF2, TEAD1, LAMA4, COL1A2, NFE2L1, EVC, CYB5R3, MXRA5, SASH1, FAM20C, SERPINH1, PAMR1, PDCD1LG2, PTK7, COPZ2, GREM1, VEGFC, SORBS3, NBL1, CENPB, SELENON, ENG, RCN3, CDC42BPB,
CHPF, LRP1, LOXL2, NUCB1, MMP2, CD248, ARHGAP35, CD81, FSTL1, LOXL1, PCDHGB5, KIRREL1, NAGLU, COL5A1, TAGLN, CAVIN1, CEMIP, THY1, TWIST2, NID1, LAMB2, TAOK2, MYO1C, MMP14, ANKRD52,
SKI, PRRX1, CD276, SH3PXD2B, COL16A1, ITGB1, LPAR1, WNT5B, NIBAN2, MRGPRF, CRTAP, FN1, AFAP1, JCAD, BMP1, TPM2, MYLK, DDR2, C1R, FLNA, LOX, HTRA1, MFGE8, IGFBP6, ZCCHC24,
SH3PXD2A, FRMD6, ZBTB47, PLOD1, TLN1, EPAS1, RRBP1, LTBP2, RHBDF1, SEC61A1, POFUT2, PXDN, LAMP1, HDLBP, LAMB1, TIMP2, STC2, SHC1, ITGBL1, MYH9, TFE3, TPM4, VASN, MXRA8, CTIF

Gene set: Idiopathic adolescent scoliosis
